Gene list: AP1G2
Species: Homo sapiens
Database: Harmonizome dataset Pathway Commons Protein-Protein Interactions
Description: adaptor-related protein complex 1, gamma 2 subunit. Adaptins are important components of clathrin-coated vesicles transporting ligand-receptor complexes from the plasma membrane or from the trans-Golgi network to lysosomes. The adaptin family of proteins is compsed of four classes of molecules named alpha, beta-, beta prime- and gamma- adaptins. Adaptins, together with medium and small subunits, form a heterotetrameric complex called an adaptor, whose role is to promote the formation of clathrin-coated pits and vesicles. The protein encoded by this gene is a gamma-adaptin protein and it belongs to the adaptor complexes large subunits family. This protein along with the complex is thought to function at some trafficking step in the complex pathways between the trans-Golgi network and the cell surface. Several alternatively spliced transcript variants of this gene exist, but their full-length nature is not known. [provided by RefSeq, Aug 2013] (NCBI Entrez Gene Database, 8906)
Link: http://www.ncbi.nlm.nih.gov/gene/8906
Set type: interacting protein
Association: protein-protein associations from low-throughput or high-throughput protein-protein interaction data
Measurement: association by data aggregation

Genes (175):
RPL10A, RPS8, RPL23, MYL1, AP1S2, NRF1, ACTG1, KIF2A, RPS19, LDHB, RPS7, MSH2, RPL3, PSMD5, RPS23, EEF2, CNP, MYL6, DDB1, PTCD3, TAF1, CCT3, ABCE1, AFTPH, RABEP1,
RPL11, COPG2, XRN1, TUFM, NDUFB4, CYFIP1, MSH5, RPL23A, PSMC6, HK1, CALML5, LRRK2, PYCR1, SLC25A6, LBR, IGHA1, RPS3, PGM3, RPS16, H2BC3, RPLP0, CKAP5, NOMO2, LDHA, NUP107,
DPM3, RACK1, RPS15A, SFXN1, PKM, SMAP1, RO60, SF3B3, DNAJA1, UBC, SLC25A5, NUCLEOLIN, CAMK2G, UBE3C, CCT5, NUP133, CDK2, DDX5, MMS19, HELLS, MYO1D, H2AC19, PFKP, WASF1, RPS27,
RABGEF1, EGFR, PRPF6, KPNB1, YWHAE, TP53, AIFM1, NAT1, RPS3A, SSR4, PSMD6, MYO1B, ATP5F1A, PYGB, HNRNPR, RPL13, ACLY, RPS20, SLFN5, NUP160, TRAP1, ACSL5, UBE2Z, LDHAL6A, IPO5,
DIAPH1, SF3B2, IQGAP3, DHX16, GTF2I, EEF1G, PRMT6, HACD3, PTGS2, RPS5, RBM39, ALDH8A1, MOGS, WASF2, MAGED2, AP2M1, TOR1AIP1, ACTA1, RPL24, DDX3X, COPE, KDM1A, RPS4Y1, RPL14, SENP3,
MYO1C, SUMO1, ACTR1B, TUBA1A, EFTUD2, RPL19, RPS14, RPS11, NTPCR, NEDD4, SPTLC1, ATP5PO, SLC25A4, RPL12, TUBG1, HSPB1, AFG3L2, PHB1, RPS2, ATXN1L, HNRNPH3, SYNRG, FARSA, ATP2A2, DIS3,
SLC25A22, CYFIP2, COX6C, COQ8A, PSMD2, IGKC, THOC1, MTHFD2, SLC25A11, AP1S1, SLC25A1, RAB5A, WDR5, LAS1L, MCM3, LRRC47, EIF3L, POLD1, KHSRP, NCLN, VPS4A, AP3B1, PCNA, SAMHD1, YME1L1
